microRNA set: yolk (GO:0060417)
Species: Mus musculus
Database: miEAA, GO Annotations indirect mature

microRNAs (7):
mmu-miR-466k, mmu-miR-466d-5p, mmu-miR-96-3p, mmu-miR-34b-5p, mmu-miR-297a-5p, mmu-miR-466l-5p, mmu-miR-466i-5p
